# TG(18:0/16:0/18:3(9Z,12Z,15Z))[iso6]

Organism: Homo sapiens
Source: Harmonizome dataset HMDB Metabolites of Enzymes
Set type: metabolite
Association: protein-metabolite associations by manual literature curation
Measurement: association by literature curation

Genes (26):
APOC2 CEL CES1 DGAT1 DGAT2 GPAT3 LIPC LIPE LIPF LIPG LPL MGLL MOGAT1 MOGAT2 MOGAT3 MTTP P4HB PLB1 PLIN4 PNLIP PNLIPRP1 PNLIPRP2 PNLIPRP3 PNPLA2 PNPLA3
PNPLA4

Link: http://www.hmdb.ca/metabolites/HMDB10432
